Organism: Mus musculus
Source: Enrichr library MGI Mammalian Phenotype 2017
Set type: genes associated with a phenotype

Genes (91):
Abcb1b, Aicda, Apoe, Ash1l, B2m, Bach2, Bcl2l11, Birc3, Btk, Ccdc171, Ccr6, Cd22, Cd40, Cd72, Cd79b, Cd81, Ciita, Cxcr4, Cr2, Dkk3, Dlk1, Efhd2, Fasl, Fas, Fcgr2b,
Flt3l, Foxp3, Gabpb2, Gadd45a, GGTA1P, Gnai2, HLA-DQB1, Hrh1, Igh-8, Igh-J, Igha, Ighm, Il13, Il6st, Inpp5d, Itgb2, Jak1, Lama2, Lat, Lck, Lta, Ltb, Ly86, Lyn, Man2a1,
Mir150, Nedd4, Nfatc1, Nfe2l2, Nfkb2, Nfkbie, Nipal3, Npy1r, Pdcd1, Pdcd1lg2, Pik3c2a, Pkn1, Plcl2, Pou2af1, Pparg, Prkcd, Ptgs2, Ptpn22, Ptpn6, Rel, Relb, Rgs13, Rnf128, Ro60, Samsn1,
Sharpin, Siae, Siglecg, Spi1, Spib, Syk, Tank, Tcirg1, Tlr8, Tnf, Tnfrsf21, Tnip1, Ung, Vsir, Was, Zfp318

Gene set: MP:0002494 increased IgM level
